# MSANTD4 (Myb/SANT DNA binding domain containing 4 with coiled-coils)

Organism: Homo sapiens
Source: ChEA3 tissue library, lymphatic
Content: genes co-expressed with the factor in samples of this tissue

Co-expressed genes (300):
RBPJ, FAM217B, ATP8B4, AQR, UEVLD, MYL12A, RIMOC1, TXK, YWHAZ, CENPL, AP2B1, TEX30, FYTTD1, TBC1D31, VPS37A, FAM120B, PSMD10, TRAPPC11, NCR1, FCER1G, ELOVL6, SH2D1B, CMTM6, AP000350.10, PIGM,
TBK1, EXOC2, POGLUT2, CDC42, SLC35D1, CD58, PSME2P2, HELZ, IL2RG, CD40LG, TADA1, EEF1A1P14, NCR2, TES, LPXN, SLA, MARS2, MRPS36P1, CNOT9, DCUN1D1, TOR1A, TMSB4XP4, SACM1L, RP11-217O12.1, CLDND1,
PEX11B, PIGS, BBS12, RPA2, EMBP1, SELPLG, RP11-5N19.3, ABHD13, CKLF, RP11-452D12.1, HSPE1-MOB4, TNFSF10, TTC31, EXOSC3P1, RORC, VTA1, NCR3, RAP1B, TMIGD2, ANO7, TRIM21, RP11-64K7.1, G3BP1, STK26, GAB3,
CRACR2A, ID2, CASP3, POC1B, DCAF11, PRH1, TRGV7, CD96, HCFC2, KARS1P1, JAGN1, PRAM1, PTGDR, SH3BGRL3, AAGAB, SPCS2P4, GOT2P3, STN1, PMS2P5, ARL6IP5, AC013264.1, ZKSCAN8, RP1-145M24.1, ACTG1P11, ACTG1P2,
GPR68, RP4-742C19.12, RPA1, STK24P1, SLC25A40, HPS3, ENTPD1, PPCDC, RP11-526D8.11, ATP5F1EP2, TMX1, DAZAP2, ARHGEF6, DHX35, KIFAP3, ELP1, TSEN15, CSF2, KLRB1, CBLL1, AC254944.1, RP11-295B17.6, ACTBP7, CENPK, LATS1,
CD164, RP11-599B13.6, IL18R1, SRI, ZW10, PSMA1, SF3A3P2, SLC4A10, HYCC1, PTPN7, CCND2, CALM1P1, KIT, SLF1, RAC2, CHAC2, PAK2, SLFN12L, LINGO4, PCMT1, SPDYE8, GIT2, PHTF1, KRT86, STK17B,
CATSPER1, RNF34, KB-1396H2.2, STAT1, SPDYE21, MAPRE1, KATNA1, RNF4, GOLGA8Q, MPZL3, CTC-512J14.7, TRDC, KRT81, SNRPEP2, RP11-254B13.4, MYCBP, NRM, OSTF1, C5orf22, ZUP1, SMIM12, CKLF-CMTM1, LST1, SIGLEC7, SLC35F6,
SLC61A1, YWHAZP6, MYD88, COPS3, RP11-500M8.7, SMAP1, RP11-12M9.4, DPF2, MAP3K7, EDC3, TRGV9, NOD2, LIF, SCYL3, TPMT, PTPN4, TMEM229B, PDE6G, ZNF625-ZNF20, UCP2, TPM3, NOP56P3, RABIF, EIF4A1P4, RP11-234B24.6,
POLH, RP11-615J4.4, FAM169A, RUNX2, ATP5F1BP1, ACTG1P14, CLIC1, GALNT4, TGDS, POLR2G, ZNFX1, RP11-109L13.1, KIF18A, TRGC1, CD300C, RAD18, TSPYL4, IKBKE, RP11-484D2.3, PREX1, FUT8, UBXN2B, RPUSD3, SELENOT, VCF1,
INIP, NMI, ANP32E, TRAFD1, RP11-504G3.4, ACTBP1, ZC3H11B, CENPCP1, ZFP36L1, ITGAM, HDAC8, FSD1, TOMM20P2, IFITM1, EEF1B2P4, RP11-204C16.4, MMS22L, UBE3B, DPP4, YWHAEP7, TAF1B, C14orf119, CS, AC092881.1, EFCAB8,
ESYT1, STARD4, STARD3NL, IST1, CXCR6, GPR174, TNFSF11, PARS2, IMMT, HNRNPMP1, RAPGEF6, BACC1, FASLG, EIF5A2, FIBP, VTI1A, TGOLN2, POTEKP, CDK2AP2, EEF1A1P3, ZCCHC4, ZNF654, CTC-448F2.3, MTBP, KLRC1,
REEP5, SPRTN, CTC-554D6.1, PIGF, GBP5, DRG1, ELOVL5, RP11-745O10.4, FRG1EP, FTH1P24, BCAS2P2, DCLRE1A, OSM, KLRF2, RAE1, TNFSF4, UBE2L6, DTL, SFR1, COMMD8, TAF9B, PIK3CD, ACTBP9, STAT4, ACAA2
